Organism: Mus musculus
Source: Alliance of Genome Resources curated wild-type expression
Aspect: anatomical structure

Genes expressed here (82):
- Abtb1 (ankyrin repeat and BTB domain containing 1): (TS23, RNA in situ) PMID:21267068
- Adamts10 (ADAM metallopeptidase with thrombospondin type 1 motif 10): (TS28, knock-in reporter) PMID:30201140
- Adamts9 (ADAM metallopeptidase with thrombospondin type 1 motif 9): (TS21, RNA in situ) PMID:27687499; (TS20, RNA in situ) PMID:27687499
- Adamtsl4 (ADAMTS-like 4): (TS24, RNA in situ) PMID:26405179; (TS28, RNA in situ) PMID:26405179
- Alx4 (aristaless-like homeobox 4): (TS22, RNA in situ) PMID:30786278
- Arf4 (ARF GTPase 4): (TS23, RNA in situ) PMID:21267068
- Arhgef25 (Rho guanine nucleotide exchange factor 25): (TS28, immunohistochemistry) PMID:21663592
- Arxes1 (adipocyte-related X-chromosome expressed sequence 1): (TS23, RNA in situ) PMID:21267068
- Atp6v1b1 (ATPase, H+ transporting, lysosomal V1 subunit B1): (TS23, RNA in situ) PMID:21267068
- Axin2 (axin 2): (TS21, RNA in situ) PMID:18367164
- Bmerb1 (bMERB domain containing 1): (TS23, RNA in situ) PMID:21267068
- Ccn5 (cellular communication network factor 5): (TS24, immunohistochemistry) PMID:18481203
- Cdc42 (cell division cycle 42): (TS27, immunohistochemistry) PMID:17653061
- Cdkn2a (cyclin dependent kinase inhibitor 2A): (TS21, knock-in reporter) PMID:19465598
- Cend1 (cell cycle exit and neuronal differentiation 1): (TS23, RNA in situ) PMID:21267068
- Col11a1 (collagen, type XI, alpha 1): (TS23, RNA in situ) PMID:9560475
- Col12a1 (collagen, type XII, alpha 1): (TS28, immunohistochemistry) PMID:8334298
- Col15a1 (collagen, type XV, alpha 1): (TS23, immunohistochemistry) PMID:14752666; (TS26, immunohistochemistry) PMID:14752666
- Col1a1 (collagen, type I, alpha 1): (TS20, RNA in situ) PMID:8944545; (TS28, RNA in situ) PMID:8944545; 4 more
- Col27a1 (collagen, type XXVII, alpha 1): (TS22, immunohistochemistry) PMID:17331945
- Col5a1 (collagen, type V, alpha 1): (TS22, RNA in situ) PMID:17024418
- Creb3l1 (cAMP responsive element binding protein 3-like 1): (TS22, RNA in situ) PMID:30786278; (TS24, RNA in situ) PMID:30786278
- Dkk1 (dickkopf WNT signaling pathway inhibitor 1): (TS22, RNA in situ) PMID:15053977; (TS26, RNA in situ) PMID:15053977
- Dkk2 (dickkopf WNT signaling pathway inhibitor 2): (TS22, RNA in situ) PMID:15053977; (TS26, RNA in situ) PMID:15053977
- Dkk3 (dickkopf WNT signaling pathway inhibitor 3): (TS26, RNA in situ) PMID:15053977; (TS22, RNA in situ) PMID:15053977
- Dner (delta/notch-like EGF repeat containing): (TS23, RNA in situ) PMID:21267068
- Dstn (destrin): (TS23, RNA in situ) PMID:21267068
- Fbln2 (fibulin 2): (TS24, RNA in situ) PMID:30786278
- Fgfr2 (fibroblast growth factor receptor 2): (TS22, RNA in situ) PMID:8393815
- Fn1 (fibronectin 1): (TS25, immunohistochemistry) PMID:12242711; (TS21, immunohistochemistry) PMID:12242711; 2 more
- Foxc1 (forkhead box C1): (TS20, knock-in reporter) PMID:10395790
- Gabrg2 (gamma-aminobutyric acid type A receptor, subunit gamma 2): (TS23, RNA in situ) PMID:21267068
- Gpsm2 (G-protein signalling modulator 2 (AGS3-like, C. elegans)): (TS28, RNA in situ) PMID:19122831; (TS28, immunohistochemistry) PMID:19122831
- Gtf2ird1 (general transcription factor II I repeat domain-containing 1): (TS27, knock-in reporter) PMID:17239664
- Hmgn1 (high mobility group nucleosomal binding domain 1): (TS28, immunohistochemistry) PMID:18502697; (TS27, immunohistochemistry) PMID:18502697
- Hmgn2 (high mobility group nucleosomal binding domain 2): (TS28, immunohistochemistry) PMID:18502697
- Hmgn3 (high mobility group nucleosomal binding domain 3): (TS22, immunohistochemistry) PMID:18502697
- Inka1 (inka box actin regulator 1): (TS23, knock-in reporter) PMID:20175189
- Itga5 (integrin alpha 5 (fibronectin receptor alpha)): (TS22, immunohistochemistry) PMID:9858678
- Kcnk1 (potassium channel, subfamily K, member 1): (TS23, RNA in situ) PMID:21267068
- Klf5 (Kruppel-like transcription factor 5): (TS20, RNA in situ) PMID:21600198; (TS28, RNA in situ) PMID:21600198; 2 more
- Klf6 (Kruppel-like transcription factor 6): (TS23, immunohistochemistry) PMID:15557439; (TS28, RNA in situ) PMID:15557439; 1 more
- Lum (lumican): (TS22, RNA in situ) PMID:9606218
- Mdk (midkine): (TS22, RNA in situ) PMID:30825522
- Mir184 (microRNA 184): (TS28, RNA in situ) PMID:22367714
- Mir450b (microRNA 450b): (TS22, RNA in situ) PMID:22367714
- Mmp2 (matrix metallopeptidase 2): (TS21, RNA in situ) PMID:1373140
- Mtmr7 (myotubularin related protein 7): (TS23, RNA in situ) PMID:21267068
- Myoc (myocilin): (TS28, immunohistochemistry) PMID:14749932
- Nav1 (neuron navigator 1): (TS23, RNA in situ) PMID:21267068
- Nefl (neurofilament, light polypeptide): (TS23, RNA in situ) PMID:21267068
- Nnat (neuronatin): (TS20, immunohistochemistry) PMID:28038958; (TS28, immunohistochemistry) PMID:28038958
- Nrn1 (neuritin 1): (TS23, RNA in situ) PMID:21267068
- Optn (optineurin): (TS28, immunohistochemistry) PMID:15607428
- Os9 (amplified in osteosarcoma): (TS23, RNA in situ) PMID:21267068
- Pfn2 (profilin 2): (TS23, RNA in situ) PMID:21267068
- Pitx2 (paired-like homeodomain transcription factor 2): (TS22, immunohistochemistry) PMID:19801652; (TS21, immunohistochemistry) PMID:10822271; 3 more
- Plxna1 (plexin A1): (TS26, immunohistochemistry) PMID:21075075; (TS24, immunohistochemistry) PMID:21075075
- Psmd12 (proteasome (prosome, macropain) 26S subunit, non-ATPase, 12): (TS23, RNA in situ) PMID:21267068
- Rac1 (Rac family small GTPase 1): (TS27, immunohistochemistry) PMID:17653061
- Reep2 (receptor accessory protein 2): (TS23, RNA in situ) PMID:21267068
- Rhoa (ras homolog family member A): (TS27, immunohistochemistry) PMID:17653061; (TS28, immunohistochemistry) PMID:17653061
- Rmdn3 (regulator of microtubule dynamics 3): (TS22, RNA in situ) PMID:18084773; (TS23, RNA in situ) PMID:18084773
- Runx1 (runt related transcription factor 1): (TS24, knock-in reporter) PMID:11731260
- Serpinf1 (serine (or cysteine) peptidase inhibitor, clade F, member 1): (TS24, RNA in situ) PMID:30786278
- Serpinh1 (serine (or cysteine) peptidase inhibitor, clade H, member 1): (TS22, immunohistochemistry) PMID:8944545; (TS28, immunohistochemistry) PMID:8944545; 13 more
- Shtn1 (shootin 1): (TS23, RNA in situ) PMID:21267068
- Slc3a2 (solute carrier family 3 (activators of dibasic and neutral amino acid transport), member 2): (TS28, immunohistochemistry) PMID:31396687
- Sp1 (trans-acting transcription factor 1): (TS26, RNA in situ) PMID:16249485; (TS27, RNA in situ) PMID:16249485; 8 more
- Syngr3 (synaptogyrin 3): (TS23, RNA in situ) PMID:21267068
- Syt1 (synaptotagmin I): (TS23, RNA in situ) PMID:21267068
- Syt13 (synaptotagmin XIII): (TS23, RNA in situ) PMID:21267068
- Tfap2b (transcription factor AP-2 beta): (TS22, RNA in situ) PMID:30786278; (TS24, RNA in situ) PMID:30786278
- Tgfbi (transforming growth factor, beta induced): (TS26, RNA in situ) PMID:10913330; (TS26, RNA in situ) PMID:12963107; 4 more
- Tkt (transketolase): (TS27, RNA in situ) PMID:8969223; (TS28, RNA in situ) PMID:8969223
- Tnmd (tenomodulin): (TS28, RNA in situ) PMID:12714610
- Wnt5a (WNT family member 5A): (TS22, RNA in situ) PMID:15053977; (TS26, RNA in situ) PMID:15053977; 1 more
- Wnt5b (WNT family member 5B): (TS22, RNA in situ) PMID:15053977; (TS23, RNA in situ) PMID:15053977; 1 more
- Wnt7a (WNT family member 7A): (TS23, RNA in situ) PMID:15053977; (TS22, RNA in situ) PMID:15053977; 1 more
- Wnt8a (WNT family member 8A): (TS22, RNA in situ) PMID:15053977; (TS23, RNA in situ) PMID:15053977; 1 more
- Wnt8b (WNT family member 8B): (TS22, RNA in situ) PMID:15053977; (TS23, RNA in situ) PMID:15053977; 1 more
- Zcchc18 (zinc finger, CCHC domain containing 18): (TS23, RNA in situ) PMID:21267068

Structure: cornea stroma
Identifier: EMAPA:17602
Parent terms: part of cornea
